Organism: Homo sapiens
Source: Rat Genome Database disease ontology annotations
Evidence codes: IAGP association of genotype and phenotype

Genes annotated directly (3):
- PSMB4 (proteasome 20S subunit beta 4): IAGP from ClinVar
- PSMB8 (proteasome 20S subunit beta 8): IAGP from ClinVar; IAGP from OMIM; IAGP from ClinVar PMID:21129723; 4 more
- PSMA3 (proteasome 20S subunit alpha 3): IAGP from ClinVar

Disease: proteasome-associated autoinflammatory syndrome 1
A proteasome-associated autoinflammatory syndrome that is characterized by early childhood onset of annular erythematous plaques on the face and extremities with subsequent development of partial lipodystrophy and laboratory evidence of immune dysregulation and that has material basis in homozygous or compound heterozygous mutation in the PSMB8 gene on chromosome 6p21. Digenic forms of PRAAS1 can be caused by heterozygous mutation in the PSMB8 gene and heterozygous mutation in either the PSMA3 gene on chromosome 14q23 or in the PSMB4 on chromosome 1q21.
Identifier: DOID:0050553
Synonyms: ALDD; autoinflammation, lipodystrophy, and dermatosis syndrome; CANDLE; chronic atypical neutrophilic dermatosis with lipodystrophy and elevated temperature syndrome; JMP syndrome; joint contractures, muscular atrophy, microcytic anemia, and panniculitis-induced lipodystrophy
Parent terms: is a autosomal recessive disease; is a proteasome-associated autoinflammatory syndrome; is a digenic disease
